adrenal gland (part 1 of 3)
Rattus norvegicus, TISSUES (Jensen lab), experiments channel; confidence from 1 to 5

Either of a pair of complex endocrine organs near the anterior medial border of the kidney consisting of a mesodermal cortex that produces glucocorticoid, mineralocorticoid, and androgenic hormones and an ectodermal medulla that produces epinephrine and norepinephrine.

Identifier: BTO:0000047
Parent terms: is a endocrine gland; is a viscus
Aspect: BrendaTissueOBO

Genes annotated directly (7):
- Ahi1 (Abelson helper integration site 1): confidence 1, BodyMap | confidence 0, BodyMap
- Lsm5 (LSM5 homolog, U6 small nuclear RNA and mRNA degradation associated): confidence 0, BodyMap | confidence 1, BodyMap
- Palm2akap2 (PALM2 and AKAP2 fusion): confidence 2, BodyMap | confidence 0, BodyMap
- Rora (RAR-related orphan receptor A): confidence 2, BodyMap | confidence 1, BodyMap
- Rps27a (ribosomal protein S27a): confidence 3, BodyMap | confidence 2, BodyMap
- Zfp958 (zinc finger protein 958): confidence 2, BodyMap | confidence 1, BodyMap
- Znf780b (zinc finger protein 780B): confidence 1, BodyMap | confidence 0, BodyMap

Genes annotated directly: confidence 2, BodyMap (2151):
Aars1, Aasdhppt, Abca1, Abca8a, Abcd3, Abce1, Abcf3, Abhd17b, Abhd6, Abi1, Abi3bp, Acaca, Acad10, Acad8, Acadl, Acads, Acadvl, Acap2, Acat1, Acin1, Aco1, Acot2, Acot9, Acox1, Acp1,
Acsl5, Acss2, Actg1, Actn4, Actr10, Actr1a, Actr1b, Actr2, Actr3, Actr6, Adam9, Adcy9, Add1, Add3, Adgre5, Adgrf5, Adipor1, Adipor2, Adnp, Adss2, Afdn, Aff4, Afg3l2, Aga, Agpat2,
Agps, Agt, Ahcyl1, Ahcyl2, Ahsa1, Aif1l, Aifm1, Ak2, Akap11, Akap8l, Akirin1, Akirin2, Akr1b1, Akr1c8, Akr7a2, Akt1, Akt2, Aktip, Alad, Alb, Aldh1l1, Aldh6a1, Aldh7a1, Aldh9a1, Alg2,
Alkbh3, Alkbh5, Amd1, Amotl2, Anapc13, Anapc4, Anapc5, Angptl2, Angptl4, Angptl8, Ankfy1, Ankrd10, Ankrd13c, Ankrd17, Ankrd46, Anxa1, Anxa11, Anxa2, Anxa4, Anxa5, Anxa6, Anxa7, Aoc3, Ap2a2, Ap2m1,
Ap2s1, Ap3b1, Apbb1, Apex1, Api5, Aplp2, Apmap, Apoc4, App, Appbp2, Appl1, Aprt, Aqp1, Aqp7, Ar, Araf, Arf4, Arf6, Arfgap2, Arglu1, Arhgap29, Arhgap35, Arhgap5, Arhgdia, Arhgef12,
Arhgef26, Arih1, Arl1, Arl14ep, Arl2bp, Arl6ip1, Arl6ip5, Arln, Arnt, Arpc1a, Arpc1b, Arpc3, Arpc4, Arpc5, Arpp19, Arrdc3, Arsb, As3mt, Asah1, Ascc3, Ash1l, Ass1, Atad1, Atf2, Atf4,
Atf6, Atic, Atl3, Atox1, Atp1a2, Atp1b1, Atp1b3, Atp2a2, Atp2c1, Atp5if1, Atp5mc1, Atp5mc2, Atp5mk, Atp5mk-ps2, Atp5pd, Atp5pf, Atp6ap2, Atp6v0b, Atp6v0c, Atp6v0d1, Atp6v0e1, Atp6v1a, Atp6v1b2, Atp6v1c1, Atp6v1d,
Atp6v1e1, Atp6v1f, Atp6v1h, Atp8a1, Atxn10, Auh, Aup1, AY172581.1, AY172581.11, AY172581.13, AY172581.14, AY172581.17, AY172581.21, AY172581.23, AY172581.5, AY172581.8, B3gnt2, B4galt5, Babam2, Bag1, Bag6, Banf1, Baz1b, Bcas2, Bcat2,
Bckdhb, Bckdk, Bet1l, Bex3, Bhlhe40, Birc2, Birc6, Bkgd, Bloc1s1, Bltp1, Bltp2, Bltp3b, Blvra, Blvrb, Bmpr2, Bnip3, Bnip3l, Borcs7, Bpgm, Bpnt1, Bpnt2, Brk1, Btbd1, Btf3, Btg1,
Bud31, Bzw1, C10h5orf15, C12h12orf43, C17h5orf24, C17h6orf62-ps1, C18h18orf32, C19h19orf53, C1qa, C1qbp, C1qc, C1qtnf1, C1r, C1s, C20h6orf89, C4b, C7h8orf82, Cab39, Cacna2d1, Cacybp, Cald1, Caln1, Calu, Camk2d, Cand1,
Canx, Cap1, Caprin1, Capza1, Capzb, Carmil1, Casp12, Cast, Cat, Cavin1, Cavin2, Cbfb, Cbx1, Cbx3, Cbx4, Cbx5, Ccdc152, Ccdc160, Ccdc47, Ccdc50, Ccnd3, Ccng1, Ccni, Ccnl1, Ccnl2,
Ccny, Cct2, Cct3, Cct4, Cct5, Cct6a, Cct7, Cct8, Cd164, Cd200, Cd2ap, Cd47, Cd48, Cd59b, Cd63, Cd9, Cdc123, Cdc27, Cdc42bpa, Cdc50a, Cdc5l, Cdip1, Cdk12, Cdk13, Cdk2ap1,
Cdk4, Cdk7, Cds2, Cdv3, Cdv3l1, Cebpa, Celf1, Cemip2, Cenpv, Cers2, Cers6, Cert1, Ces1d, Chchd1, Chchd3, Chd4, Chmp1a, Chmp2a, Chmp3, Chmp5, Chp1, Churc1, Ciao2a, Ciapin1, Cidec,
Cirbp, Cisd1, Cit, Clasp2, Clic1, Clic2, Clic4, Clint1, Clk1, Clk4, Clns1a, Clptm1, Clpx, Clta, Cltc, Clu, Cluh, Cmbl, Cmpk1, Cmtm6, Cmtr1, Cnih1, Cnn3, Cnot1, Cnot2,
Cnot6l, Cnot8, Cnp, Cnpy2, Coa5, Cobll1, Cog4, Col3a1, Col4a1, Col4a2, Commd3, Commd6, Commd9, Copa, Cope, Copg1, Copg2, Cops2, Cops4, Cops5, Cops7a, Cops9, Copz1, Coq10b, Coq3,
Coq6, Coq8a, Coq9, Coro1b, Cox16, Cox17, Cox20, Cox5a, Cox6b1, Cox7a2, Cox7a2l, Cox8a, Cox8b, Cp, Cpd, Cpeb4, Cped1, Cpne3, Cpt1a, Cpt1b, Cpt2, Cr1l, Crat, Crbn, Creb3,
Crebrf, Crip2, Crk, Crls1, Csad, Cse1l, Csnk1a1, Csnk2a1, Csrp1, Csrp2, Cstb, Ctbp1, Ctbs, Ctdsp1, Ctdsp2, Ctnna1, Ctnna3, Ctnnd1, Ctps1, Ctps2, Ctsa, Ctsh, Ctsl, Ctss, Cul1,
Cul3, Cul4a, Cul5, Cxcl14, Cxcr4, Cyb561, Cyb5b, Cyb5r3, Cyc1, Cycs, Cyfip1, Cyp27a1, Cyth2, Cyth3, D3ZVX5_RAT, D4A4W9_RAT, Dab2, Dad1, Dag1, Dap, Dap3, Dars1, Dazap2, Dbh, Dbi,
Dbp, Dbt, Dcaf11, Dcaf13, Dcaf8, Dcn, Dctn2, Dctn4, Ddb1, Ddhd2, Ddi2, Ddost, Ddrgk1, Ddt, Ddx1, Ddx24, Ddx39b, Ddx42, Ddx46, Ddx50, Dele1, Dennd4c, Dennd5a, Deptor, Dera,
Derl1, Dgat1, Dgat2, Dgka, Dhcr7, Dhrs3, Dhrs4, Dhrs7b, Dhx15, Dlat, Dlc1, Dld, Dlg2, Dlk1, Dlst, Dmxl1, Dnaja1, Dnaja2, Dnaja3, Dnajb1, Dnajb2, Dnajb9, Dnajc10, Dnajc11, Dnajc15,
Dnajc3, Dnajc5, Dnajc7, Dnajc8, Dnm1l, Dnpep, Dock1, Dpm3, Dpp8, Dpy30, Dpyd, Dpysl2, Drap1, Drg1, Dsp, Dst, Dstn, Dtx3l, Dync1h1, Dync1i1, Dync1i2, Dync1li2, Dynll1, Dynll2, Dynlrb1,
Dynlt3, Dyrk1a, Dzip1, Eapp, Ece1, Ech1, Echdc1, Echdc3, Eci1, Eci2, Ecpas, Ecsit, Edf1, Eef1b2, Eef1d, Efr3a, Egfl7, Egln2, Ehd1, Ehd2, Ehmt2, Ei24, Eid1, Eif1, Eif1a,
Eif1ax, Eif2ak1, Eif2s1, Eif2s2, Eif3a, Eif3b, Eif3c, Eif3d, Eif3el1, Eif3f, Eif3g, Eif3i, Eif3j, Eif3k, Eif3l, Eif3m, Eif4a1, Eif4a3, Eif4b, Eif4ebp1, Eif4g2, Eif4h, Eif5, Eif5a, Eif6,
Elavl1, Eloa, Elob, Elovl5, Elovl7, Elp1, Elp3, Emc3, Emc7, Emcn, Emp3, Enah, Endod1, Eno1, Enpp2, Ensa, ENSRNOP00000041966, Entpd4, Entpd5, Epb41, Epm2aip1, Epn1, Eprs1, Eps15, Erap1,
Erbin, Ercc6l2, Ergic2, Ergic3, Erh, Erlec1, Ermp1, Erp29, Erp44, Esd, Esyt2, Etf1, Etfb, Etfdh, Etfrf1, Etnk1, Ets2, F1LNG6_RAT, F1LVL9_RAT, F1LXX7_RAT, F1M5V3_RAT, F2r, Fabp3, Fads6, Faf1,
Fam120a, Fam13b, Fam168b, Fam20b, Fam91a1, Farp1, Fars2, Fat1, Fau, Fbh1, Fbxl5, Fbxo21, Fbxo3, Fbxo6, Fbxo7, Fcf1, Fcgrt, Fem1b, Fermt2, Fgfr2, Fh, Fip1l1, Fis1, Fkbp1a, Fkbp3,
Fkbp4, Fkbp9, Flii, Flot2, Fmo1, Fmo2, Fndc3a, Fnta, Frmd5, Ftl1, Fubp1, Fuca1, Fxyd6, Fyttd1, G0s2, G3bp1, G3bp2, Gaa, Gabarap, Gabarapl2, Gadd45gip1, Gak, Galnt1, Galnt10, Gamt,
Ganab, Gapdh, Gas6, Gatb, Gatd3a, Gbe1, Gbp2, Gcdh, Gclc, Gcsh, Gda, Gdap2, Gde1, Gdi2, Gfm1, Ggnbp2, Ghr, Gja1, Glg1, Glo1, Glod4, Glrx2, Glrx3, Glrx5, Glyr1,
Gmfb, Gmpr, Gmps, Gna12, Gnai2, Gnai3, Gnas-2, Gnb1, Gnb2, Gng10, Gnl3l, Golga7, Golph3, Got2, Gpam, Gpbp1, Gpc4, Gpd2, Gpi, Gpr137b, Gps1, Gpt, Grb10, Gria3, Grifin,
Grina, Grn, Grpel1, Grsf1, Gsn, Gsr, Gsta6, Gstm1, Gsto1, Gstp1, Gstt1, Gstt3, Gtf2b, Gtf2i, Gtf3c1, Guk1, H1f4, H2az1, H3f3a, H3f3b, H4c14, H4f16, H6pd, Hacd3, Hadh,
Hamp, Hapstr1, Hars1, Hax1, Hbp1, Hbs1l, Hcfc1r1, Hcrtr2, Hdac1, Hdac2, Hdlbp, Hectd1, Helz, Herc2, Herpud1, Hes6, Hexa, Hexim1, Hibadh, Hibch, Hif1a, Hint1, Hint2, Hipk1, Hipk3,
Hist1h2bc, Hist2h4a, Hist2h4a-2, Hltf, Hm13, Hmgcs1, Hmgn1, Hmgn3, Hnrnpa1, Hnrnpa2b1, Hnrnpdl, Hnrnpf, Hnrnph1, Hnrnph2, Hnrnpk, Hnrnpl, Hnrnpm, Hnrnpu, Hnrnpul1, Hp1bp3, Hprt1, Hsbp1, Hsd11b1, Hsd11b2, Hsd17b11,
Hsd17b12, Hsd17b4, Hsd17b8, Hsd3b7, Hsdl2, Hsp90b1, Hspa4, Hspa8, Hspb1, Hspg2, Htra1, Htra2, Hyal1, Hyou1, Hypk, Iars2, Id2, Id3, Ide, Idh1, Idh2, Idh3a, Idh3b, Ids, Ifi30,
Ifi35, Ifi44, Ifi44l, Ifi47, Ifitm2, Ifngr1, Ifrd1, Igdcc4, Igf1, Igf2r, Igfbp2, Igfbp5, Igfbp7, Ik, Il18, Il6st, Ilf2, Ilk, Ilkap, Ilrun, Immt, Imp4, Impa1, Impact, Impdh1,
Impdh2, Inppl1, Insig1, Insr, Ints6l, Ip6k1, Ipo5, Ipo7, Iqcb1, Iqgap1, Iqgap2, Irf1, Irf2bp2, Irf3, Isca1, Ist1, Itfg1, Itgav, Itgb1, Itm2c, Itpr1, Itsn2, Ivd, Ivns1abp, Jade1,
Jak1, Jmjd1c, Jun, Jund, Kars1, Kat2b, Kcmf1, Kcnk3, Kcnk9, Kdelr1, Kdr, Kiaa0232, Kiaa0319l, Kidins220, Kif13b, Kif1c, Kif5b, Klf9, Klhdc10, Klhdc2, Klhdc8a, Klhl11, Klhl24, Klhl9, Klkb1,
Kpna4, Kpna6, Kpnb1, Krcc1, Ktn1, Lactb2, Lamb1, Lamc1, Lamp1, Lamp2, Lamtor1, Lamtor2, Lamtor5, Lap3, Laptm4b, Larp1, Larp4b, Lars1, Lasp1, Ldaf1, Ldha, Ldhb, Ldlr, Lep, Letmd1,
Lgals3, Lgals3bp, Lgals8, Lgmn, Lgr4, Lifr, Lin7c, Lipa, Lipe, Lman1, Lman2, Lmbrd1, Lmna, LOC100359951-2, LOC100360087, LOC100361180, LOC100911498, LOC102546572, LOC102546963, LOC102555453-2, LOC499136, LOC499823, LOC680227, Lonp2, Lox,
Lpar6, Lpcat3, Lrat, Lrba, Lrp1, Lrp5, Lrp6, Lrpprc, Lrrc59, Lsm14a, Ltap1, Ltbr, Luc7l2, Luc7l3, Ly6e, Lynx1, Lypla1, Lyz2, M0R595_RAT, M0R5W5_RAT, M0R6I1_RAT, M0R6N8_RAT, M0R6S6_RAT, M0R927_RAT, M0RAE2_RAT,
M0RAW8_RAT, M0RDE0_RAT, M0RDP8_RAT, M6pr, Macf1, Maea, Maf1, Maged1, Maged2, Magoh, Man1a1, Man1b1, Man2a1, Man2b1, Manf, Maoa, Map1lc3a, Map2k1, Map3k5, Mapk1, Mapk13, Mapk14, Mapk1ip1l, Mapk6, Mapkapk2,
Mapre1, Marchf2, Marchf5, Marchf6, Marchf7, Marcks, Marcksl1, Mark3, Mars1, Mat2a, Mat2b, Matr3, Mau2, Mbd1, Mbnl1, Mbnl2, Mbtps1, Mc2r, Mcam, Mccc1, Mccc2, Mcee, Mcfd2, Mcrip2, Mdh2,
Mdm4, Me1, Me2, Mea1, Med13, Meis1, Meis2, Memo1, Mesd, Mettl3, Mettl9, Mfge8, Mfn1, Mga, Mgat1, Mgll, Mgp, Mgst3, Mia2, Mib1, Micos10, Micos13, Micu2, Mid1ip1, Mier1,
Mims2, Mindy1, Mipep, Mk1, Mknk2, Mlf2, Mlycd, Mmadhc, Mmd2, Mme, Mmp14, Mmut, Mob4, Mpc2, Mphosph6, Mpnd, Mprip, Mpv17, Mrap, Mrpl12, Mrpl13, Mrpl14, Mrpl16, Mrpl17, Mrpl18,
Mrpl20, Mrpl22, Mrpl23, Mrpl24, Mrpl27, Mrpl28, Mrpl3, Mrpl32, Mrpl33, Mrpl34, Mrpl37, Mrpl41, Mrpl51, Mrpl52, Mrpl54, Mrpl58, Mrpl9, Mrps11, Mrps12, Mrps16, Mrps18a, Mrps18b, Mrps22, Mrps23, Mrps25,
Mrps26, Mrps31, Mrps33, Mrps7, Mrps9, Ms4a6bl1, Msi2, Msl3, Msmo1, Msn, Msrb3, Mt1a, Mt2, Mta2, Mtch1, Mtdh, Mtfr1l, Mthfd1, Mthfd2, Mtmr11, Mtmr2, Mtmr3, Mtpn, Mtrex, Mtus1,
Mtx2, Mvb12a, Mvp, Mxd4, Mybbp1a, Mydgf, Myl12a, Myl12b, Myl9, Myo10, Myo1c, Myo1d, N4bp2l2, Naa15, Naa20, Naca, Nadk, Nampt, Nans, Nap1l1, Nap1l4, Napa, Nars1, Naxe, Nbeal1,
Nbn, Nbr1, Nceh1, Nckap1, Ncoa4, Ncstn, Ndel1, Ndfip1, Ndnf, Ndufa10, Ndufa11, Ndufa13, Ndufa2, Ndufa5, Ndufa6, Ndufa7, Ndufa8, Ndufb10, Ndufb11, Ndufb2, Ndufb3, Ndufb4, Ndufb5, Ndufb6, Ndufb7,
Ndufb8, Ndufc1, Ndufc2, Ndufs1, Ndufs3, Ndufs4, Ndufs5, Ndufs7, Ndufs8, Ndufv1, Ndufv2, Ndufv3, Nedd8, Net1, Nf1, Nf2, Nfat5, Nfe2l1, Nfe2l2, Nfia, Nfib, Nfkbia, Nfx1, Ngly1, Nid1,
Nifk, Ninj1, Nipsnap1, Nipsnap2, Nisch, Nit1, Nit2, Nktr, Nme1, Nmt1, Nmt2, Nnat, Nnt, Nono, Nop10, Nop16, Nop53, Npc2, Npm1, Npr1, Nr1d2, Nr1h2, Nr2c2, Nr3c1-2, Nr5a1,
Nrbp1, Nrdc, Nrip1, Nrp1, Nsa2, Nsd1, Nsf, Nsfl1c, Nsmce4a, Nt5c2, Nub1, Nucb1, Nucks1, Nucleolin, Nudt4, Nufip2, Numa1, Nxf1, Oaf, Oaz2, Ociad1, Ociad2, Ocrl, Odc1, Odr4,
Oga, Ogdh, Ogt, Opa1, Optn, Orc3, Orc4, Ormdl3, Os9, Osbp, Osbpl9, Ost4, Ostc, Ostf1, Otud4, Oxa1l, Oxct1, Oxsr1, P4hb, Pa2g4, Pabpc1, Pacsin2, Pafah1b1, Paics, Paip2,
Pak1, Pam, Pam16, Pan3, Pank1, Pank3, Papola, Paqr7, Parg, Park7, Parp14, Parp9, Pbx1, Pbxip1, Pc, Pcbp2, Pccb, Pcm1, Pcmt1, Pcmtd1, Pcmtd2, Pcna, Pcnp, Pcolce, Pcsk5,
Pcyox1, Pcyt2, Pdcd10, Pdcd4, Pdcd6, Pdcd6ip, Pde2a, Pde8a, Pdha1, Pdhb, Pdhx, Pdia3, Pdia4, Pdia6, Pdk1, Pdk4, Pdlim2, Pdlim4, Pdpr, Pdrg1, Pds5a, Pef1, Pex16, Pex2, Pfdn1,
Pfdn5, Pfkfb3, Pfkl, Pfkp, Pggt1b, Pgrmc2, Phb1, Phb2, Phip, Phpt1, Pi4kb, Pias2, Picalm, Pigk, Pik3r1, Pink1, Pitpna, Pitrm1, Pja1, Pja2, Pkd2, Pkm, Pkml1, Pkn1, Plaat3,
Plbd1, Plcb1, Plcl1, Plekhb2, Plin1, Plin2, Plin3, Plpp1, Plpp3, Plrg1, Plxdc2, Pmpca, Pmpcb, Pnisr, Pnmt, Pnpla8, Pnrc1, Pnrc2, Pold4, Poldip2, Polr1c, Polr2a, Polr2b, Polr2e, Polr2g,
Polr2j, Polr2k, Polr3k, Por, Ppa1, Ppib, Ppm1a, Ppm1f, Ppp1ca, Ppp1cb, Ppp1cc, Ppp1r14b, Ppp1r15b, Ppp1r2, Ppp2cb, Ppp2r1a, Ppp2r2a, Ppp2r5a, Ppp2r5c, Ppp3ca, Ppp4r3b, Ppp6c, Ppp6r3, Ppt1, Pqbp1,
Prdx1, Prdx5, Prdx6, Prelid3b, Prepl, Prex2, Prkaca, Prkacb, Prkar2a, Prkar2b, Prkcd, Prkcsh, Prnp, Pros1, Prpf19, Prpf39, Prpf40a, Prpf4b, Prpf8, Prpsap1, Prrc2b, Prune2, Prxl2a, Psd3, Psen1,
Psenen, Psma1, Psma2, Psma3, Psma4, Psma5, Psma6, Psmb1, Psmb10, Psmb2, Psmb4, Psmb5, Psmb6, Psmb7, Psmb9, Psmc1, Psmc2, Psmc4, Psmc5, Psmc6, Psmd1, Psmd12, Psmd13, Psmd2, Psmd4,
Psmd5, Psmd6, Psmd7, Psmd8, Psme2, Ptbp1, Ptbp3, Ptcd3, Pten, Ptges3, Ptgr1, Ptgr2, Ptk2, Ptma, Ptn, Ptov1, Ptp4a1, Ptpa, Ptpn11, Ptpn4, Ptpra, Ptprs, Pttg1ip, Puf60, Pum2,
Pygl, Q6QI84_RAT, Q7TQ77_RAT, Qrich1, Rab10, Rab11a, Rab14, Rab18, Rab1a, Rab1b, Rab2a, Rab3gap1, Rab3gap2, Rab5b, Rab5c, Rab5if, Rab6a, Rab7a, Rab8a, Rabac1, Rabgap1, Rabggtb, Rabl6, Rac1, Rad21,
Rad23a, Rad23b, Raf1, Ralbp1, Ralgapa1, Ralgapb, Raly, Ran, Ranbp1, Ranbp2, Rap1a, Rap1b, Rapgef4, Rarres2, Rars1, Rbbp4, Rbbp7, Rbck1, Rbis, Rbm26, Rbm3, Rbm47, Rbm5, Rbm6, Rbmx,
Rbp4, Rbp7, rCG_63270, Rchy1, Rcn1, Rdh16, Rdx, Reep5, Reln, Rer1, Resp18, Retn, Rexo4, Rfk, Rgcc, Rgs2, Rgs4, Rgs5, Rheb, Rhoa, Rhob, Rhoq, Ric8a, Rictor, Rida,
Rilpl2, Rit1, Rmdn1, Rmdn2, Rmnd1, Rn50_X_0746.3, Rn5s, Rnaseh2a, Rnaset2, Rnf115, Rnf13, Rnf130, Rnf14, Rnf167, Rnf170, Rnf181, Rnf187, Rnf213, Rnf4, Rnh1, Rnps1, Robo1, Rock1, Rock2, Rogdi,
Rpa1, Rpl11, Rpl12, Rpl13, Rpl15, Rpl17-2, Rpl22, Rpl22l1, Rpl26, Rpl27a, Rpl29, Rpl30, Rpl31, Rpl34, Rpl36a, Rpl36al-2, Rpl37a-ps1, Rpl37l1, Rpl38, Rpl39, Rpl6, Rpl7, Rpl7l1, Rpl8-ps7, Rpl9,
Rplp2l2, Rpn1, Rpn2, Rps10, Rps13, Rps16, Rps17, Rps18, Rps18l1, Rps2, Rps20-ps12, Rps21-2, Rps25, Rps27l, Rps28, Rps3a, Rps4x-2, Rps6, Rps6kb1, Rps7, Rrn3, Rrp36, Rsrc2, Rsrp1, RT1-A,
RT1-Ba, RT1-CE16, RT1-CE7, RT1-Da, Rtcb, Rtn3, Rtn4, Rtraf, Ryk, S100a10, S100a16, S100a6, S100b, S1pr1, Sacm1l, Sacs, Samm50, Sap30l, Sar1b, Saraf, Sardh, Sarnp, Sars1, Sat1, Sbds,
Sbf2, Sbno1, Scarb2, Scfd1, Scg2, Scp2, Scpep1, Sdc4, Sdf2, Sdf4, Sdhaf2, Sdhaf4, Sdhd, Sdr9c7, Sec11a, Sec13, Sec16a, Sec22a, Sec22b, Sec23b, Sec61a1, Sec61g, Sec62, Sel1l, Selenok,
Selenos, Selenot, Sem1, Senp6, Septin2, Septin4, Septin7, Septin9, Serbp1, Serinc3, Serinc5, Serpinb6a, Serpinb9, Serpinh1, Sesn3, Setd2, Setd5, Setx, Sf3b1, Sf3b2, Sf3b3, Sf3b5, Sf3b6, Sfr1, Sgpl1,
Sgta, Sh2d4a, Sh3bgrl, Sh3bp1, Sh3glb1, Shc1, Shmt1, Sidt2, Sik2, Sin3b, Sirt3, Sirt5, Skic3, Slbp, Slc12a2, Slc16a1, Slc16a12, Slc1a5, Slc20a1, Slc23a2, Slc25a1, Slc25a10, Slc25a11, Slc25a12, Slc25a17,
Slc25a20, Slc25a30, Slc25a36, Slc25a39, Slc25a4, Slc25a5, Slc27a1, Slc27a3, Slc2a4, Slc30a9, Slc38a2, Slc39a7, Slc3a2, Slc4a2, Slc6a5, Slc6a6, Slc71a2, Slc7a1, Slfn2, Slfn5, Slk, Smad5, Smarca1, Smarca4, Smarcc2,
Smarcd2, Smc1a, Smc6, Smdt1, Smim10l1, Smim14, Smim3, Smim7, Smoc1, Smpd1, Smpdl3a, Smu1, Smyd2, Snapin, Snd1, Snrk, Snrnp200, Snrnp70, Snrpb, Snrpe, Snrpg, Snx1, Snx13, Snx14, Snx17,
Snx2, Snx33, Snx5, Snx6, Snx9, Sod3, Son, Sorbs2, Sp1, Sp110, Spag9, Spata13, Spcs1, Spcs3, Spg21, Spint2, Spop, Spopl, Spp1, Sppl2a, Sprn, Sptan1, Sptssa, Sqstm1, Sra1,
Srebf1, Srek1, Srp54a, Srpk2, Srpra, Srsf1, Srsf10, Srsf11, Srsf2, Srsf3, Srsf6, Srsf7, Ss18, Ss18l2, Ssb, Ssr1, Ssr2, Ssr3, Ssrp1, Ssu72, St13, St3gal4, Stag2, Stard10, Stard7,
Stat1, Stat2, Stat3, Stip1, Stk11, Stk24, Stk25, Stk39, Stom, Stoml2, Strbp, Stt3b, Stx12, Stx4, Stx7, Stxbp3, Sub1, Sucla2, Suclg1, Suclg2, Suco, Sult1a1, Sumo1, Sumo2, Sumo3,
Sumo4, Sun2, Supt16h, Supt4h1, Supt5h, Supt6h, Swi5, Syap1, Sypl1, Sytl4, Tacc1, Taf10, Taf3, Tagln, Tagln2, Taldo1, Taok1, Tapbp, Tardbp, Tasor, Tax1bp1, Tax1bp3, Tbc1d20, Tbc1d22al, Tbca,
Tbce, Tbl1x, Tbx3, Tcea1, Tceal1, Tceal8, Tcf25, Tcp1, Tecr, Tef, Tek, Tex261, Tex264, Tf, Tfam, Tgfbr2, Tgfbr3, Tgm2, Tgoln2, Th, Thoc2, Thrap3, Thyn1, Timm13, Timm17a,
Timm23, Timm44, Timm8a1, Tinagl1, Tln1, Tm2d2, Tm9sf2, Tm9sf3, Tm9sf4, Tma7, Tmbim4, Tmco1, Tmed10, Tmed2, Tmed7, Tmed9, Tmem106b, Tmem109, Tmem119, Tmem123, Tmem147, Tmem14c, Tmem164, Tmem167b, Tmem176a,
Tmem178a, Tmem200a, Tmem208, Tmem223, Tmem230, Tmem245, Tmem50a, Tmem50b, Tmem59, Tmem86a, Tmem98, Tmtc4, Tmx2, Tmx3, Tmx4, Tnfsf10, Tnip1, Tnpo1, Tnpo2, Tns1, Tob1, Tomm20, Tomm22, Tomm40, Tomm6,
Tomm7, Tor1aip1, Tor1aip2-2, Tp53i3, Tp53inp1, Tpd52, Tpd52l2, Tpm1, Tpm3, Tpm4, Tpr, Tpra1, Tra2b, Trafd1, Tram1, Trap1, Trappc1, Trappc13, Trappc3, Trarg1, Trim25, Trim28, Trim30c, Trim35, Trim5,
Trip12, Trir, Trmt112, Trpc4ap, Trub2, Tsc22d1, Tsg101, Tsn, Tsnax, Tspan3, Tspan31, Tst, Tstd3, Ttc3, Tubb4b, Tufm, Twf1, Twsg1, Txn2, Txndc12, Txndc15, Txndc5, Txndc9, Txnl1, Tysnd1,
Tyw1, U2af2, U2surp, Uba1, Uba3, Uba6, Ube2d2, Ube2f, Ube2g1, Ube2h, Ube2i, Ube2j2, Ube2l3, Ube2m, Ube2q2, Ube2s, Ube2v1, Ube2z, Ube3a, Ube3c, Ubl3, Ubl5, Ubqln1, Ubr1, Ubr2,
Ubr3, Ubr4, Ubr5, Ubxn1, Ubxn4, Ucp1, Ucp2, Uevld, Ufc1, Ufd1, Ugdh, Ugp2, Uhmk1, Uhrf2, Uprt, Uqcc1, Uqcc2, Uqcc3, Uqcr10, Uqcrb, Uqcrq, Urgcp, Urod, Use1, Usf1,
Usp14, Usp19, Usp22, Usp24, Usp32, Usp33, Usp47, Usp5, Usp7, Usp8, Usp9x, Utrn, Uxt, Vamp1, Vamp3, Vamp7, Vamp8, Vapa, Vapb, Vat1, Vcl, Vcp, Vcpip1, Vdac1, Vdac2,
Vdac3, Vegfa, Vhl, Vim, Virma, Vmp1, Vnn1, Vps13a, Vps13d, Vps28, Vps29, Vps35, Vps41, Vps4b, Vps52, Vsnl1, Vti1a, Wac, Washc2c, Washc4, Washc5, Wbp1l, Wdfy2, Wdr1, Wdr26,
Wdr45b, Wdr82, Wdr83os, Wls, Wnk1, Wtap, Xbp1, Xdh, Xiap, Xpc, Xpnpep1, Xpo1, Xtbd1, Yap1, Ybx1, Yipf4, Yipf6, Ypel3, Ypel5, Ythdc1, Ythdf3, Ywhab, Ywhae, Ywhag, Zbtb38,
Zbtb8os, Zc3h14, Zc3hav1, Zcchc7, Zdhhc20, Zeb2, Zfand5, Zfand6, Zfp110, Zfp207, Zfp266, Zfp347, Zfp385b, Zfp445, Zfp612, Zfp638, Zfp91, Zfr, Zmpste24, Zmym2, Zmym5, Zmynd11, Zranb1, Zranb2, Zwint,
Zyg11b

Genes annotated directly: confidence 3, BodyMap (216):
Atp5po, Rps15, Calm1, Tspo, Rps12, Pck1, Rpl18a, Tmsb4x, Fasn, Mpc1, Hsp90ab1, Mgst1, Srsf5, Rps5, Aco2, Ddx17, Txn1, Acsl1, Etfa, F11r, Scarb1, Rpl4, Acly, Cox4i1, Rpl35,
Chgb, Hspa5, Apoe, Ndufb9, Acsl4, Soat1, Lonp1, Abhd4, Hadhb, Acadm, Tpt1, Cyb5a, Cyp1b1, Ywhaz, Uqcrc2, Rps14, Rpl32, Atp5mf, Sec61b, Ifi27l2a, H3f3c, Ddx3x, Ghitm, Atp5f1a, Atp5f1e,
Hao2, Sdcbp, Mdh1, Hspd1, Rpl14, Rpl21, Lrrc58, Sptbn1, Gsta1, Oaz1, Abhd3, Cyp21a1, Serinc1, Abcc5, Rpl19, Rpl23, Rps23, mt-Nd4, Cox6a1, Ctsb, Ndrg2, Eef2, Rplp1, Laptm4a, Pebp1,
Hspa9, mt-Atp6, Txnip, Hadha, Mgarp, Pgam1, Prdx2, B2m, Prdx3, Cst3, Sod1, Gpx1, Rpsa, Bckdha, Iscu, mt-Nd3, Sdha, Calm3, Cox5b, Tceal9, Ube2d3, Lpl, Cdo1, Cd74, Ctsd,
Rps29, Rpl5, Tkt, Actb, Hba-a2, Cnbp, AY172581.2, Itm2b, Calr, Cox7c, Atp6v1g1, Fads2, Retsat, AY172581.15, Tmem176b, Rpl41, Rps27, AY172581.18, Decr1, Prkar1a, Ca3, Skp1, Scd2, Rpl3, Uqcrfs1,
Sdhc, Tmsb10, Uqcr11, Morf4l2, Fdx1, Thrsp, mt-Atp8, Cfl1, Aadacl2fm3, Pnp, Rpl13a, mt-Nd2, Sdhb, Pfn1, Cidea, Akr1a1, Ddx5, Slc25a3, Atp5me, Timp3, Phyh, Ptp4a2, Ginm1, Adipoq, Rpl27,
AY172581.10, Psap, Glul, Cdc42, Cs, Fabp4, Nme2, Uqcrh, Serf2, Hsd3b3, Eif4a2, Rpl18, AY172581.7, Hba1, Rpl24, Frzb, Calm2, Cox6c, Ndufs2, Star, Akr1b15, Uba52, AY172581.22, Serp1, AY172581.3,
Pgrmc1, Atp5mg, Coxfa4, mt-Nd4l, Cyp11b2, Atp5mc3, Ifi27, Rps24, LOC103690821-5, mt-Nd5, Rn18s, Atp1a1, Scd, Rps3, Eef1g, AY172581.20, Lgals1, Eef1a1, Rps26l6, Acaa2, Abhd2, mt-Nd1, mt-Nd6, Hpx, Sparc,
Akr1b7, Cfd, mt-Cytb, LOC102550396, Cd81, Aldh2, Sod2, Cyp11a1, Atp5f1b, Fads1, Rps15a, Eepd1, Bsg, Uqcrc1, Rplp0, Rps11

Genes annotated directly: confidence 1, BodyMap (6446):
1700001E04Rikl, 2510039O18Rikl, 2610008E11Rikl, 2700097O09Rikl, 4933427D14Rikl, 6430548M08Rikl, 9330159F19Rikl, 9530082P21Rikl, A0A096MK99_RAT, A0A0G2K5H6_RAT, A0A0G2K8M4_RAT, A0A0H2UHT7_RAT, A3galt2, Aaas, Aacs, Aadat, Aagab, Aak1, Aamdc, Aamp, Aar2, Aars2, Aarsd1, Aasdh, Aatf,
Abca2, Abca3, Abca5, Abcb10, Abcb6, Abcb7, Abcb8, Abcc3, Abcc4, Abcc9, Abcd2, Abcd4, Abcf1, Abcf2, Abcg1, Abcg3l1, Abcg3l3, Abhd11, Abhd12, Abhd13, Abhd14a, Abhd14b, Abhd15, Abhd17a, Abhd17c,
Abhd5, Abhd8, Abi2, Abi3, Abl1, Abl2, Abraxas1, Abraxas2, Abt1, Abtb1, Acaa1a, Acacb, Acad11, Acad9, Acadsb, Acap3, Acat2, Acat2l1, Acbd3, Acbd4, Acbd5, Acbd6, Ace2, Acer2, Acer3,
Ackr3, Ackr5, Acot11, Acot13, Acot7, Acox3, Acp2, Acp5, Acp6, Acsf2, Acsf3, Acsl3, Acsm5, Acss3, Acta1, Actl6a, Actmap, Actn2, Actr8, Acvr1, Acvr1b, Acvr1c, Acvr2a, Acvrl1, Acy1,
Acy3, Acyp1, Acyp2, Ada, Adam15, Adam23, Adam33, Adamts1, Adamts10, Adamts12, Adamts3, Adamts9, Adamtsl2, Adamtsl4, Adap2, Adar, Adarb1, Adat1, Adck1, Adck2, Adck5, Adcy4, Adcy5, Adgra3, Adgre1,
Adgrg1, Adgrl1, Adgrl2, Adgrl4, Adgrv1, Adh4, Adhfe1, Adi1, Adissp, Adk, Adm, Adora1, Adpgk, Adprh, Adprm, Adprs, Adrb3, Adsl, Adss1, Aebp1, Aebp2, Aen, Aff1, Afg2a, Afg3l1,
Afmid, Aftph, Agap1, Agap3, Agbl4-2, Agfg1, Agfg2, Aggf1, Agk, Agl, Agmat, Agmo, Ago2, Ago3, Agpat1, Agpat3, Agpat4, Agpat5, Agrn, Agtpbp1, Agtr1a, Agtr1b, Agtr2, Agtrap, Ahctf1,
Ahcy, Ahdc1, Ahsg, Aif1, Aig1, Aimp1, Aimp2, Aip, Ajuba, Ak1, Akap1, Akap10, Akap12, Akap13, Akap17a, Akap17b, Akap7, Akap8, Akap9, Akr1c14, Akr1c19, Akr1d1, Akr1e2, Akt1s1, Akt3,
Alas2, Alcam, Aldh16a1, Aldh3a2, Aldh3b1, Aldh5a1, Aldob, Alg1, Alg10, Alg11, Alg12, Alg14, Alg3, Alg6, Alg8, Alg9, Alkbh1, Alkbh7, Alkbh8, Alms1, Alox5ap, Alpk1, Alpk2, Alpl, Als2,
Als2cl, Alyref, Amacr, Ambra1, Amdhd2, Amigo1, Ammecr1, Ammecr1l, Amn1, Amotl1, Ampd2, Amt, Amz2, Anapc1, Anapc10, Anapc11, Anapc15, Anapc16, Anapc2, Anapc7, Angel2, Angpt1, Angpt2, Ank2, Ankef1,
Ankh, Ankhd1, Ankib1, Ankmy2, Ankrd11, Ankrd12, Ankrd13a, Ankrd26, Ankrd28, Ankrd33b, Ankrd39, Ankrd40, Ankrd42, Ankrd44, Ankrd49, Ankrd50, Ankrd52, Ankrd6, Ankrd9, Anks1a, Anks3, Ankzf1, Ano1, Ano10, Ano6,
Anp32a, Anp32b, Anp32e, Antkmt, Antxr1, Antxr2, Anxa3, Aopep, Aox1, Aox4, Ap1ar, Ap1b1, Ap1g2, Ap1m1, Ap1s1, Ap1s2, Ap2a1, Ap3d1, Ap3m1, Ap3m2, Ap3s1, Ap3s2, Ap4b1, Ap4e1, Ap4m1,
Ap4s1, Ap5m1, Apaf1, Apba3, Apbb2, Apbb3, Apc, Apcdd1, Apeh, Apex2, Aph1a, Apip, Aplf, Aplnr, Aplp1, Apol11a, Apol3l1, Apol9a, Apold1, Apoo, Apool, Appl2, Aptx, Aqr, Arap1,
Arb2a, Arel1, Arf2, Arf5, Arfgap1, Arfgap3, Arfgef1, Arfgef2, Arfip1, Arfip2, Arfrp1, Arhgap1, Arhgap10, Arhgap12, Arhgap17, Arhgap18, Arhgap21, Arhgap23, Arhgap26, Arhgap28, Arhgap31, Arhgap32, Arhgap42, Arhgap44, Arhgdib,
Arhgef1, Arhgef10, Arhgef10l, Arhgef11, Arhgef18, Arhgef2, Arhgef25, Arhgef3, Arhgef37, Arhgef39, Arhgef5, Arhgef6, Arhgef7, Arid1a, Arid1b, Arid2, Arid4a, Arid4b, Arih2, Ark2n, Arl13b, Arl15, Arl16, Arl2, Arl3,
Arl4a, Arl4d, Arl5a, Arl5b, Arl6, Arl6ip4, Arl6ip6, Arl8a, Armc1, Armc10, Armc5, Armc8, Armc9, Armcx2, Armcx3, Armcx4, Armcx5, Armh3, Arnt2, Arpc2, Arpc5l, Arpin, Arr3, Arrb1, Arrb2,
Arrdc1, Arrdc4, Arsa, Arsg, Arsk, Arsl, Art3, Art4, Arvcf, Arxes2, Asah2, Asb13, Asb3, Asb6, Asb7, Asb8, Ascc2, Asf1a, Ash2l, Asl, Asmtl, Asns, Asnsd1, Aspa, Asph,
Aspscr1, Asrgl1, Aste1, Asxl2, Atad2, Atad3a, Ate1, Atf5, Atf6b, Atf7, Atf7ip, Atg10, Atg101, Atg12, Atg13, Atg14, Atg16l1, Atg16l2, Atg2b, Atg3, Atg4b, Atg4c, Atg4d, Atg5, Atg7,
Atg9a, Atl2, Atm, Atmin-ps2, Atosb, Atp10d, Atp11a, Atp11c, Atp13a1, Atp13a2, Atp13a3, Atp23, Atp2a1, Atp2b1, Atp2b4, Atp5f1d, Atp5mpl, Atp6v0a1, Atp6v0e2, Atp8b2, Atp9a, Atp9b, Atpaf1, Atpaf2, Atpsckmt,
Atr, Atraid, Atrn, Atrnl1, Atxn1, Atxn1l, Atxn2, Atxn2l, Atxn3, Atxn7, Atxn7l3, Aurka, Aurkb, Aurkc, Aven, Avl9, Avpi1, Axl, AY172581.12, AY172581.16, AY172581.4, AY172581.6, Azi2, Azin1, B3galnt1,
B3galnt2, B3galt6, B3gat3, B4galt3, B4galt6, B4galt7, B4gat1, B9d2, Baalc, Babam1, Bacc1, Bace1, Bace2, Bach1, Bad, Bag2, Bag3, Bag4, Bahd1, Baiap2, Baiap2l1, Bak1, Bambi, Banp, Bap1,
Bax, Baz1a, Bbip1, Bbln, Bbof1, Bbs12, Bbs2, Bbs4, Bbs5, Bbs7, Bbs9, Bbx, Bcam, Bcap29, Bcar1, Bcar3, Bcat1, Bccip, Bche, Bcl10, Bcl2a1, Bcl2l1, Bcl2l12, Bcl2l13, Bcl2l2,
Bcl3, Bcl6, Bcl7b, Bcl7c, Bcl9l, Bclaf3, Bco2, Bcor, Bcr, Bcs1l, Bdh1, Bdkrb2, Bdp1, Becn1, Best1, Bet1, Bfar, Bhlhe41, Bhmt, Bicd1, Bicd2, Bicral, Bid, Bik, Bin1,
Bin3, Bivm, Blcap, Bles03, Blmh, Bloc1s2, Bloc1s3, Bloc1s5, Bloc1s6, Bltp3a, Blzf1, Bmal1, Bmf, Bmi1, Bmp1, Bmp2, Bmp2k, Bmp3, Bms1, Bmyc, Bnip1, Bod1, Bod1l1, Bok, Bola1,
Bola2, Bola3, Bop1, Borcs6, Borcs8, Bphl, Bptf, Braf, Brap, Brat1, Brcc3, Brd1, Brd10, Brd3, Brd4, Brd7, Brd8, Brd9, Brf1, Brf2, Bri3, Bri3bp, Brix1, Brme1, Brpf1,
Brpf3, Brwd1, Brwd3, Bsdc1, Btaf1, Btbd10, Btbd19, Btbd2, Btbd3, Btbd6, Btbd7, Btbd9, Btd, Btf3l4, Btg2, Btg3, Btn2a2, Btrc, Bub3, Bud13, Bud23, Bysl, Bzw2, C10h17orf58, C10h17orf75,
C10h1orf35, C11h21orf91, C11h22orf39, C11h3orf38, C11h3orf70, C13h1orf115, C13h1orf21, C13h1orf53, C15h14orf119, C15h8orf58, C16h19orf44, C17h7orf25, C18h18orf54, C18h5orf63, C19h1orf198, C1d, C1galt1, C1galt1c1, C1h11orf24, C1h11orf98, C1h19orf12, C1h19orf48, C1h6orf120, C1h9orf40, C1h9orf85,
C1qb, C1qtnf2, C1rl, C2, C2cd2, C2cd2l, C2cd3, C2cd5, C2h1orf52, C2h4orf33, C2h5orf22, C3h9orf78, C4h2orf42, C4h2orf68, C5h1orf122, C5h1orf174, C5h1orf50, C6, C6h14orf180, C7h19orf25, C7h8orf33, C7h8orf76, C8g, C8h11orf71, C8h11orf97,
C8h15orf61, C9h2orf69, C9orf72, Ca12, Ca2, Ca5b, Ca8, Caap1, Cab39l, Cabcoco1, Cabin1, Cables1, Cacfd1, Cacna1c, Cacna1d, Cacna1h, Cacnb2, Cactin, Cacul1, Cad, Cadm1, Cadm3, Cadps, Cadps2, Calb1,
Calml4, Calr3, Camk1, Camk2g, Camkk1, Camlg, Camsap1, Camsap2, Camta2, Cant1, Capg, Capn1, Capn10, Capn2, Capn5, Capn7, Capn8, Card10, Card19, Card6, Carf, Carhsp1, Carm1, Carnmt1, Cars1,
Cars2, Casc3, Casd1, Caskin2, Casp1, Casp2, Casp3, Casp4, Casp8, Casp8ap2, Casp9, Casq1, Catsperd, Cavin3, Cbfa2t2, Cbl, Cblb, Cbll1, Cbr1l2, Cbr3, Cbr4, Cbx6, Cbx7, Cbx8, Cby1,
Cc2d1a, Cc2d1b, Ccar1, Ccar2, Ccbe1, Ccdc117, Ccdc12, Ccdc124, Ccdc125, Ccdc126, Ccdc127, Ccdc137, Ccdc149, Ccdc159, Ccdc167, Ccdc17, Ccdc170, Ccdc174, Ccdc18, Ccdc22, Ccdc25, Ccdc3, Ccdc32, Ccdc39, Ccdc43,
Ccdc51, Ccdc59, Ccdc6, Ccdc62, Ccdc66, Ccdc69, Ccdc71, Ccdc71l, Ccdc80, Ccdc82, Ccdc86, Ccdc88a, Ccdc9, Ccdc90b, Ccdc91, Ccdc93, Ccdc97, Ccdc9b, Ccl19, Ccl21, Ccl24, Ccl5, Ccl6, Ccn3, Ccnc,
Ccnd1, Ccndbp1, Ccng2, Ccnh, Ccnk, Ccnq, Ccnt2, Ccnyl1, Ccp110, Ccr5, Ccs, Ccser2, Ccz1, Cd14, Cd163, Cd1d1, Cd24, Cd276, Cd2bp2, Cd300le, Cd300lg, Cd302, Cd320, Cd34, Cd36,
Cd38, Cd4, Cd44, Cd53, Cd82, Cd86, Cd99, Cd99l2, Cd99l4, Cdadc1, Cdan1, Cdc14b, Cdc16, Cdc23, Cdc25a, Cdc25c, Cdc26, Cdc37, Cdc37l1, Cdc40, Cdc42bpb, Cdc42ep1, Cdc42ep2, Cdc42ep3, Cdc42ep4,
Cdc42ep5, Cdc42se2, Cdc73, Cdca4, Cdh11, Cdh17, Cdh2, Cdh5, Cdh6, Cdipt, Cdk10, Cdk11b, Cdk14, Cdk16, Cdk17, Cdk19, Cdk2, Cdk20, Cdk2ap2, Cdk5, Cdk5rap1, Cdk5rap2, Cdk5rap3, Cdk6, Cdk9,
Cdkal1, Cdkl5, Cdkn1b, Cdkn2aip, Cdkn2b, Cdkn2c, Cdon, Cdpf1, Cdr2, Cdr2l, Cds1, Cdyl, Cdyl2, Ceacam1, Ceacam16, Cebpg, Cebpz, Cebpzos, Cecr2, Celf2, Cenatac, Cenpc, Cep104, Cep112, Cep120,
Cep15, Cep164, Cep170, Cep170b, Cep19, Cep192, Cep250, Cep295, Cep350, Cep44, Cep57, Cep57l1, Cep63, Cep68, Cep70, Cep78, Cep83, Cep85, Cep85l, Cep89, Cep95, Cept1, Cerk, Cers4, Cfap141,
Cfap20, Cfap276, Cfap298, Cfap36, Cfap410, Cfap97, Cfdp1, Cfh, Cfl2, Cflar, Cfp, Cggbp1, Cgrrf1, Chac2, Champ1, Chchd2l2, Chchd4, Chchd5, Chchd7, Chd1, Chd1l, Chd2, Chd3, Chd6, Chd8,
Chd9, Chek1, Chek2, Cherp, Chfr, Chic1, Chic2, Chka, Chkb, Chlsn, Chm, Chmp1b2, Chmp2b, Chmp4b, Chmp4bl1, Chmp4c, Chmp6, Chmp7, Chordc1, Chpf, Chpf2, Chrac1, Chrna7, Chst15, Chst2,
Chst3, Chsy1, Chtf8, Chtop, Chuk, Ciao1, Ciao2b, Ciao3, Ciart, Cib1, Cibar1, Cilk1, Cilp2, Cimip2a, Cinp, Cipc, Cirsr, Cisd2, Cisd3, Ciz1, Ckap5, Ckb, Ckm, Cks1b, Clasp1,
Clasrp, Clcc1, Clcf1, Clcn3, Clcn5, Clcn7, Cldn1, Cldn11, Cldn12, Cldnd1, Clec10a, Clec14a, Clec3b, Clec4a1, Clec4a3, Clic5, Clip1, Clip2, Clk2, Clk3, Clmb, Clmn, Cln3, Cln6, Clock,
Clp1, Clpb, Clpp, Clptm1l, Clstn1, Clstn3, Cltb, Clybl, Cmah, Cmas, Cmc1, Cmc2, Cmip, Cmss1, Cmtm3, Cmtm4, Cmtr2, Cnbd2, Cndp2, Cnep1r1, Cnih4, Cnn2, Cnnm3, Cnnm4, Cnot11,
Cnot12, Cnot4, Cnot7, Cnot9, Cnppd1, Cnpy3, Cnpy4, Cnr1, Cnst, Cntln, Cntrl, Coa3, Coa4, Coa7, Coa8, Coasy, Cog1, Cog2, Cog3, Cog6, Cog8, Col13a1, Col14a1, Col18a1, Col1a1,
Col4a4, Col4a5, Col5a1, Col5a2, Col5a3, Col6a1, Col6a2, Colec12, Colgalt1, Commd1, Commd10, Commd2, Commd4, Commd5, Commd7, Commd8, Comt, Comtd1, Cop1, Coprs, Cops6, Cops7b, Cops8, Copz2, Coq10a,
Coq2, Coq4, Coq5, Coq7, Coq8b, Coro1a, Coro1c, Coro6, Cotl1, Cox10, Cox15, Cox18, Cox19, Coxfa4l2, Cpap, Cpe, Cpeb2, Cplx2, Cpne2, Cpne8, Cpox, Cpped1, Cpq, Cpsf1, Cpsf2,
Cpsf4, Cpsf6, Cpsf7, Cptp, Cradd, Cramp1, Crcp, Creb1, Creb3l2, Crebbp, Crebl2, Crebzf, Creg1, Creld1, Creld2, Crem, Crim1, Crip1, Cript, Crispld2, Crlf2, Crlf3, Crnkl1, Crot, Crp,
Crppa, Crtc1, Crtc3, Cry2, Cryab, Crybg3, Cryl1, Cryz, Cryzl1, Csdc2, Csf1, Csf1r, Csk, Csnk1d, Csnk1e, Csnk1g1, Csnk1g2, Csnk1g3, Csnk2a2, Csnk2b, Cspg4, Cspp1, Csrnp1, Cstf1, Cstf2,
Cstf2t, Cstf3, Cstpp1, Ctbp2, Ctc1, Ctcf, Ctdnep1, Ctdspl, Ctdspl2, Ctif, Ctla2a, Ctnnal1, Ctnnbl1, Ctns, Ctr9, Ctsc, Ctsf, Ctsk, Ctsz, Cttnbp2nl, Cuedc1, Cuedc2, Cul2, Cul4b, Cul7,
Cul9, Cuta, Cutc, Cux1, Cux2, Cwc15, Cwc22, Cwc25, Cwc27, Cwf19l1, Cwf19l2, Cx3cl1, Cxcl10, Cxcl16, Cxhxorf38, Cxxc1, Cxxc5, Cyb561a3, Cyb561d2, Cyb5d1, Cyb5r1, Cyb5r4, Cyba, Cybb, Cybc1,
Cygb, Cyld, Cyp20a1, Cyp2e1, Cyp2j4, Cyp2t1, Cyp2u1, Cyp4v3, Cyp51, Cystm1, Cyth1, Cyth4, Cyyr1, Czib, D2hgdh, D3Z7Y4_RAT, D3Z884_RAT, D3Z8F4_RAT, D3Z940_RAT, D3ZC89_RAT, D3ZE74_RAT, D3ZGY4_RAT, D3ZI75_RAT, D3ZJD3_RAT, D3ZLR0_RAT,
D3ZMU9_RAT, D3ZNL9_RAT, D3ZPL5_RAT, D3ZQ01_RAT, D3ZU48_RAT, D3ZU53_RAT, D3ZWF4_RAT, D3ZXG1_RAT, D4A7B1_RAT, D4A7L5_RAT, D4A829_RAT, D4ACK9_RAT, Daam1, Dach1, Dact1, Daglb, Dalrd3, Dapk1, Dapk2, Dapk3, Dars2, Daxx, Dazap1, Dbndd2, Dbnl,
Dbr1, Dcaf1, Dcaf10, Dcaf12, Dcaf15, Dcaf17, Dcaf4, Dcaf5, Dcaf6, Dcaf7, Dcakd, Dcbld1, Dck, Dclk2, Dclre1a, Dclre1b, Dclre1c, Dcp1a, Dcp1b, Dcp2, Dcph1, Dcps, Dctn1, Dctn3, Dctn5,
Dctn6, Dctpp1, Dcun1d1, Dcun1d3, Dcun1d4, Dcun1d5, Dda1, Ddah1, Ddah2, Ddb2, Ddc, Ddhd1, Ddit3, Ddr2, Ddx10, Ddx18, Ddx19a, Ddx20, Ddx21, Ddx27, Ddx28, Ddx31, Ddx39a, Ddx41, Ddx47,
Ddx49, Ddx51, Ddx52, Ddx54, Ddx55, Ddx56, Deaf1, Dedd, Dedd2, Def8, Degs1, Dek, Dennd10, Dennd11, Dennd1b, Dennd2b, Dennd3, Dennd4a, Dennd4b, Dennd5b, Dennd6a, Denr, Depdc5, Depp1, Des,
Desi1, Desi2, Dexi, Dffa, Dgcr6, Dgcr8, Dgkd, Dgkh, Dgkq, Dgkz, Dglucy, Dguok, Dhcr24, Dhdds, Dhdh, Dhodh, Dhps, Dhrs1, Dhrs11, Dhrs13, Dhrs7, Dhrs7l1, Dhrsx, Dhtkd1, Dhx16,
Dhx29, Dhx30, Dhx32, Dhx33, Dhx34, Dhx35, Dhx36, Dhx37, Dhx38, Dhx40, Dhx58, Dhx8, Dhx9, Diablo, Diaph1, Dicer1, Dido1, Dimt1, Dip2a, Dip2c, Dipk1a, Dipk1b, Dipk2a, Dis3, Dis3l,
Dis3l2, Disp2, Dixdc1, Dkk3, Dkk4, Dlg1, Dlg4, Dlg5, Dlgap4, Dll4, Dmac1, Dmac2, Dmac2l, Dmap1, Dmbt1, Dmd, Dmpk, Dmtf1, Dmwd, Dmxl2, Dnaaf2, Dnaaf5, Dnaaf9, Dnaja4, Dnajb11,
Dnajb12, Dnajb13, Dnajb4, Dnajb6, Dnajc1, Dnajc13, Dnajc14, Dnajc16, Dnajc17, Dnajc18, Dnajc19, Dnajc2, Dnajc21, Dnajc24, Dnajc25, Dnajc28, Dnajc30, Dnajc4, Dnajc9, Dnal1, Dnal4, Dnase2, Dnlz, Dnm1, Dnm2,
Dnm3, Dnmt1, Dnmt3a, Dnttip1, Dnttip2, Dock11, Dock2, Dock4, Dock5, Dock6, Dock7, Dock8, Dock9, Dohh, Dok1, Dolk, Dop1a, Dot1l, Dpagt1, Dpcd, Dpep1, Dpf2, Dph1, Dph2, Dph3
